# autosomal recessive nonsyndromic deafness 93

Organism: Xenopus tropicalis
Source: Alliance of Genome Resources disease annotations
Evidence codes: IEA electronic annotation

An autosomal recessive nonsyndromic deafness that has material basis in mutation in the CABP2 gene on chromosome 11q13.

Associated genes (1):
- cabp2 (calcium binding protein 2): implicated via orthology, IEA based on CABP2 (Hsa), Cabp2 (Mmu)

Identifier: DOID:0110537
Synonyms: autosomal recessive deafness 93; AUTOSOMAL RECESSIVE NONSYNDROMIC HEARING LOSS 93; CABP2-RELATED CONDITION; CABP2-RELATED DISORDERS; DFNB93
Parent terms: is a autosomal recessive nonsyndromic deafness
